# Diabetic retinopathy

Organism: Homo sapiens
Source: Enrichr library PheWeb 2019
Set type: genes mapped to variants associated with a trait
Resource: http://pheweb.sph.umich.edu/

Genes (26):
- BTNL2 (butyrophilin like 2)
- KLHL1 (kelch like family member 1)
- SPATA6L (spermatogenesis associated 6 like)
- HLA-DQB1 (major histocompatibility complex, class II, DQ beta 1)
- MRPL32 (mitochondrial ribosomal protein L32)
- GCNT2 (glucosaminyl (N-acetyl) transferase 2 (I blood group))
- CLEC6A (C-type lectin domain containing 6A)
- INSYN2B (inhibitory synaptic factor family member 2B)
- TMC3 (transmembrane channel like 3)
- DOCK2 (dedicator of cytokinesis 2)
- NBPF8 (NBPF member 8)
- NRXN1 (neurexin 1)
- SLC1A1 (solute carrier family 1 member 1)
- RNF125 (ring finger protein 125)
- HLA-DRA (major histocompatibility complex, class II, DR alpha)
- HLA-DQA1 (major histocompatibility complex, class II, DQ alpha 1)
- FAM135B (family with sequence similarity 135 member B)
- TSBP1 (testis expressed basic protein 1)
- AC016251.1
- HLA-DRB1 (major histocompatibility complex, class II, DR beta 1)
- APCDD1L (APC down-regulated 1 like)
- SLITRK2 (SLIT and NTRK like family member 2)
- CDH6 (cadherin 6)
- ZNF507 (zinc finger protein 507)
- HLA-DQA2 (major histocompatibility complex, class II, DQ alpha 2)
- HLA-DRB5 (major histocompatibility complex, class II, DR beta 5)
